nuclear envelope (GO:0005635)
Rattus norvegicus, miEAA, GO Annotations indirect mature

microRNAs (23):
rno-miR-133a-3p, rno-miR-200a-3p, rno-let-7a-5p, rno-miR-138-5p, rno-miR-29a-3p, rno-miR-7a-5p, rno-miR-7b, rno-miR-29c-3p, rno-miR-199a-5p, rno-miR-141-3p, rno-miR-18a-5p, rno-miR-29b-3p, rno-miR-145-5p, rno-miR-34a-5p, rno-miR-30e-5p, rno-miR-140-5p, rno-miR-139-5p, rno-miR-21-5p, rno-miR-9a-5p, rno-miR-26b-5p, rno-miR-93-5p, rno-miR-290, rno-miR-543-5p
